Gene list: UDP
Organism: Homo sapiens
Source: Harmonizome dataset MW Enzyme Metabolite Associations
Set type: metabolite
Association: protein-metabolite associations from low-throughput or high-throughput metabolomics studies
Measurement: association by data aggregation
A pyrimidine ribonucleoside 5'-diphosphate that has formula C9H14N2O12P2. (Chemical Entities of Biological Interest Ontology, CHEBI_17659)
Link: https://www.kegg.jp/entry/C00015

Genes (56):
- NME1-NME2 (NME1-NME2 readthrough)
- CHSY3 (chondroitin sulfate synthase 3)
- COLGALT1 (collagen beta(1-O)galactosyltransferase 1)
- COLGALT2 (collagen beta(1-O)galactosyltransferase 2)
- GNE (glucosamine (UDP-N-acetyl)-2-epimerase/N-acetylmannosamine kinase)
- B4GALT5 (beta-1,4-galactosyltransferase 5)
- UGCG (UDP-glucose ceramide glucosyltransferase)
- UGT2B10 (UDP glucuronosyltransferase family 2 member B10)
- B4GALT2 (beta-1,4-galactosyltransferase 2)
- ALG5 (ALG5 dolichyl-phosphate beta-glucosyltransferase)
- UGT1A7 (UDP glucuronosyltransferase family 1 member A7)
- UGT2B28 (UDP glucuronosyltransferase family 2 member B28)
- UGT1A6 (UDP glucuronosyltransferase family 1 member A6)
- UGT2B7 (UDP glucuronosyltransferase family 2 member B7)
- B4GALT6 (beta-1,4-galactosyltransferase 6)
- UGT2B15 (UDP glucuronosyltransferase family 2 member B15)
- ENTPD8 (ectonucleoside triphosphate diphosphohydrolase 8)
- NME4 (NME/NM23 nucleoside diphosphate kinase 4)
- UGT1A8 (UDP glucuronosyltransferase family 1 member A8)
- NME6 (NME/NM23 nucleoside diphosphate kinase 6)
- CMPK2 (cytidine/uridine monophosphate kinase 2)
- B4GALT4 (beta-1,4-galactosyltransferase 4)
- B3GNT4 (UDP-GlcNAc:betaGal beta-1,3-N-acetylglucosaminyltransferase 4)
- UGT2B17 (UDP glucuronosyltransferase family 2 member B17)
- RRM2B (ribonucleotide reductase regulatory TP53 inducible subunit M2B)
- UGT2A2 (UDP glucuronosyltransferase family 2 member A2)
- GYS1 (glycogen synthase 1)
- LALBA (lactalbumin alpha)
- UGT1A9 (UDP glucuronosyltransferase family 1 member A9)
- NME2 (NME/NM23 nucleoside diphosphate kinase 2)
- GYG2 (glycogenin 2)
- B3GNT3 (UDP-GlcNAc:betaGal beta-1,3-N-acetylglucosaminyltransferase 3)
- CANT1 (calcium activated nucleotidase 1)
- GYG1 (glycogenin 1)
- B3GNT2 (UDP-GlcNAc:betaGal beta-1,3-N-acetylglucosaminyltransferase 2)
- CHSY1 (chondroitin sulfate synthase 1)
- GYS2 (glycogen synthase 2)
- NME1 (NME/NM23 nucleoside diphosphate kinase 1)
- CHPF2 (chondroitin polymerizing factor 2)
- UGT8 (UDP glycosyltransferase 8)
- UGT1A4 (UDP glucuronosyltransferase family 1 member A4)
- PFKL (phosphofructokinase, liver type)
- CMPK1 (cytidine/uridine monophosphate kinase 1)
- RRM2 (ribonucleotide reductase regulatory subunit M2)
- CHPF (chondroitin polymerizing factor)
- PLOD3 (procollagen-lysine,2-oxoglutarate 5-dioxygenase 3)
- RRM1 (ribonucleotide reductase catalytic subunit M1)
- PFKP (phosphofructokinase, platelet)
- AK4 (adenylate kinase 4)
- UGT2B4 (UDP glucuronosyltransferase family 2 member B4)
- B4GALT1 (beta-1,4-galactosyltransferase 1)
- PFKM (phosphofructokinase, muscle)
- UGT1A10 (UDP glucuronosyltransferase family 1 member A10)
- UGT2A1 (UDP glucuronosyltransferase family 2 member A1 complex locus)
- ENTPD5 (ectonucleoside triphosphate diphosphohydrolase 5)
- OGT (O-linked N-acetylglucosamine (GlcNAc) transferase)
